Organism: Rattus norvegicus
Source: Rat Genome Database disease ontology annotations
Evidence codes: ISO sequence orthology

Genes annotated directly (1):
- Tmem165 (transmembrane protein 165): ISO from OMIM; ISO from ClinVar PMID:25741868

Disease: congenital disorder of glycosylation type IIk
A congenital disorder of glycosylation type II that has material basis in an autosomal recessive mutation of the TMEM165 gene on chromosome 4q12.
Identifier: DOID:0070263
Synonyms: carbohydrate deficient glycoprotein syndrome type IIk; CDG2k; CDG IIk; CDGIIk; CDG syndrome type IIk; congenital disorder of glycosylation type 2K
Parent terms: is a congenital disorder of glycosylation type II; is a autosomal recessive disease
